Organism: Macaca mulatta
Source: Gene Ontology annotations
Aspect: biological process
Evidence codes: IEA electronic annotation

Genes annotated directly (3):
- DCP1A: involved in, IEA
- DCPS (decapping enzyme, scavenger): involved in, IEA
- NUDT12 (nudix hydrolase 12): involved in, IEA

Further genes annotated to more specific terms (7):
DCP2, DCP1B, CNOT4, PATL1, EDC3, PATL2, EDC4

GO term: mRNA methylguanosine-cap decapping
Cleavage of the 5'-methylguanosine-cap of an mRNA. The methylguanosine-cap is present at the 5'-end of eukaryotic mRNAs. Decapping inactivates translation initiation and promotes 5'-to-3' decay of mRNA.
Identifier: GO:0110156
Parent terms: is a mRNA metabolic process; is a RNA decapping
Child terms with annotated genes: deadenylation-dependent decapping of nuclear-transcribed mRNA (6); deadenylation-independent decapping of nuclear-transcribed mRNA (5)
